GO term: adenohypophysis development
Species: Mus musculus
Database: Gene Ontology annotations
Description: The progression of the adenohypophysis over time from its initial formation until its mature state. The adenohypophysis is the anterior part of the pituitary. It secretes a variety of hormones and its function is regulated by the hypothalamus.
Identifier: GO:0021984
Synonyms: adenophysis development; anterior pituitary development; anterior pituitary gland development
Parent terms: is a animal gross anatomical part developmental process; part of pituitary gland development
Child terms with annotated genes: adenohypophysis morphogenesis (1); somatotropin secreting cell differentiation (4); corticotropin hormone secreting cell differentiation (3); thyroid-stimulating hormone-secreting cell differentiation (4)
Aspect: biological process
Evidence codes: IEA electronic annotation; IMP mutant phenotype; ISO sequence orthology

Genes annotated directly (9):
- Ghrhr (growth hormone releasing hormone receptor): acts upstream of or within, IMP (results in development of adenohypophysis pars anterior) PMID:1270792; IMP (results in development of adenohypophysis pars anterior) PMID:1329576; IMP (results in development of adenohypophysis pars anterior) PMID:1504465
- Ghrh (growth hormone releasing hormone): acts upstream of or within, IMP (results in development of adenohypophysis pars anterior) PMID:15985453
- Drd2 (dopamine receptor D2): acts upstream of or within, IMP (results in development of adenohypophysis pars intermedia) PMID:9140068
- Prop1 (paired like homeodomain factor 1): acts upstream of or within, IMP (results in development of adenohypophysis pars anterior) PMID:18996108
- Hes1 (hes family bHLH transcription factor 1): acts upstream of or within, IMP (results in development of remnant of Rathke's pouch) PMID:18996108
- Gsx1 (GS homeobox 1): acts upstream of or within, IMP (results in development of adenohypophysis) PMID:8631293
- Pou1f1 (POU domain, class 1, transcription factor 1): involved in, ISO; IEA
- Sox2 (SRY (sex determining region Y)-box 2): acts upstream of or within, IMP (results in development of adenohypophysis) PMID:16932809
- Slc6a3 (solute carrier family 6 (neurotransmitter transporter, dopamine), member 3): acts upstream of or within, IMP (results in development of adenohypophysis pars anterior) PMID:9247269; IMP (results in development of adenohypophysis pars intermedia) PMID:9247269

Further genes annotated to more specific terms (5):
Fgf2, Bmp2, Wnt4, Fgf8, Duox2
